Structure: ABplappa
Species: Caenorhabditis elegans
Database: WormBase anatomy annotations
Description: embryonic cell
Identifier: WBbt:0006095
Parent terms: is a embryonic cell

Genes expressed here (5):
- egl-18 (Putative transcription factor egl-18): WBPaper00004833
- elt-6 (Transcription factor elt-6): WBPaper00004833
- hcp-3 (Histone H3-like centromeric protein hcp-3): uncertain, WBPaper00005281
- hlh-2 (Helix-loop-helix protein hlh-2): WBPaper00002826
- ten-1 (EGF-like domain-containing protein;Teneurin-1;Tox-GHH domain-containing protein): WBPaper00025239

Genes expressed here: WBPaper00040986 (26):
- aptf-4 (Transcription factor aptf-4)
- attf-2 (AT hook Transcription Factor family)
- B0310.2 (C2H2-type domain-containing protein;Putative zinc finger protein B0310.2)
- cnd-1 (Neurogenic differentiation factor 1)
- die-1 (C2H2-type domain-containing protein)
- egl-27 (Egg-laying defective protein 27;GATA-type domain-containing protein)
- F16B12.6 (DUF7747 domain-containing protein)
- fkh-4 (Forkhead box protein fkh-4)
- hlh-26 (Helix-loop-helix protein 26)
- hsp-3 (Heat shock 70 kDa protein C)
- isw-1 (Chromatin-remodeling complex ATPase chain isw-1)
- lin-13 (Zinc finger protein lin-13)
- lsy-27 (Zinc finger protein lsy-27)
- mep-1 (MOG interacting and ectopic P-granules protein 1)
- mml-1 (BHLH domain-containing protein;Protein WBSCR14 homolog)
- myrf-2 (Myelin regulatory factor homolog 2, N-terminal)
- nob-1 (Homeobox protein nob-1)
- pax-3 (Paired box protein 3 homolog)
- ref-1 (Regulator of fusion ref-1)
- sdc-2 (Sex determination and dosage compensation protein sdc-2)
- sdz-28 (BTB domain-containing protein)
- skr-8 (Skp1-related protein)
- swsn-7 (ARID domain-containing protein;SWI/SNF chromatin remodeling complex subunit swsn-7)
- tbx-11 (Putative T-box protein 11)
- tlp-1 (Zinc finger protein tlp-1)
- ZK185.1 (C2H2-type domain-containing protein;Coiled-coil domain-containing protein 52)
